GO term: N-acylneuraminate cytidylyltransferase activity
Species: Drosophila melanogaster
Database: Gene Ontology annotations
Description: Catalysis of the reaction: CTP + N-acylneuraminate = diphosphate + CMP-N-acylneuraminate.
Identifier: GO:0008781
Synonyms: CTP:N-acylneuraminate cytidylyltransferase activity
Parent terms: is a cytidylyltransferase activity
Aspect: molecular function
Evidence codes: IBA biological aspect of ancestor; IDA direct assay; IEA electronic annotation; IMP mutant phenotype

Genes annotated directly (1):
- Csas (CMP-sialic acid synthase): enables, IDA PMID:16537535; IMP PMID:36946697; IDA PMID:40204091; IEA; 1 more
